Set: TG(18:3(6Z,9Z,12Z)/22:5(7Z,10Z,13Z,16Z,19Z)/20:4(8Z,11Z,14Z,17Z))
Species: Homo sapiens
Database: Harmonizome dataset HMDB Metabolites of Enzymes
Link: http://www.hmdb.ca/metabolites/HMDB53232
Set type: metabolite
Association: protein-metabolite associations by manual literature curation
Measurement: association by literature curation

Genes (34):
MOGAT3 LIPE LPL CPT1A P4HB SLC27A1 CPT2 LIPC APOA1 LIPF MTTP LIPA PNPLA3 LIPG MOGAT2 MOGAT1 PNLIPRP1 CD36 CES1 PNPLA4 DGAT2 CEL CETP PNLIPRP2 PLB1
APOE APOA4 APOC3 APOA5 PNLIP CPT1B MGLL DGAT1 APOB
